microRNA set: semaphorin-plexin signaling pathway involved in neuron projection guidance (GO:1902285)
Species: Mus musculus
Database: miEAA, GO Annotations indirect mature

microRNAs (19):
mmu-let-7b-5p, mmu-miR-124-3p, mmu-miR-146a-5p, mmu-miR-146b-5p, mmu-miR-149-5p, mmu-miR-15a-5p, mmu-miR-1894-3p, mmu-miR-200a-3p, mmu-miR-23a-3p, mmu-miR-23b-3p, mmu-miR-24-3p, mmu-miR-3082-5p, mmu-miR-329-3p, mmu-miR-362-3p, mmu-miR-466f-3p, mmu-miR-466i-3p, mmu-miR-466l-3p, mmu-miR-5122, mmu-miR-700-3p
